Gene set: lateral nucleus, left
Species: Homo sapiens
Database: Harmonizome dataset Allen Brain Atlas Adult Human Brain Tissue Gene Expression Profiles
Set type: tissue
Association: gene-tissue associations by differential expression of gene across tissues
Measurement: gene expression by microarray

High expression (667):
TMPRSS9, DCSTAMP, CENPF, SNRNP27, HBQ1, LONRF2, LINC01521, ARL6IP4, KCNK2, MAPK3, TEK, PTPN14, LINGO2, EPB41L4B, NHSL3, DOK6, YWHAH, IDS, SLA, SIRPG, SYN2, KCTD4, C19orf12, ABHD17C, DENND1A,
CYP26B1, PALMD, MKI67, MECOM, PPM1M, TJP3, PALM, NCAM2, R3HDM4, CRMP1, PRSS35, LRRC39, RAB40AL, TBC1D13, TMEM100, ACVR2A, SYNPO, PEA15, PTGER3, FRRS1L, RILPL2, TLE1, VSTM2L, C2CD4C, TSHZ2,
CDC42SE2, CNTN3, FREM3, RAB40B, MTMR12, SPTBN1, YWHAZ, TLCD2, SLC35E2B, ACER2, KIF21B, PTGER4, MIR4435-2HG, RASGEF1A, KIRREL2, MAP2, KCNQ2, CEP83, USP46, NR2F2, CAMK2N1, ANKRD20A11P, USP25, AUTS2, CNTNAP2,
DTWD1, ZNF469, NUDT3, MSL1, CLSPN, ACKR3, DSP, C2orf80, MYCBP2, CENPW, PLAU, STK35, VEZT, FYN, LOC100128979, SIRPA, FOXK2, FKBP1A, PRKAA2, ZNF511, DMD, MRPS17, MTA3, RRP1B, B4GALT2,
CCDC3, MAMLD1, M1AP, ADGRL3, CHMP1A, NKAIN3, PPFIA2, FTCD, TG, PLPPR3, CCDC6, LINC01547, TMEFF2, TBC1D24, CLIP3, CDH4, DEAF1, OPHN1, FBLN5, ANXA11, GREB1L, ITGA9, CCNY, APBA1, KMT5A,
CHD3, ATP2B4, RBM15B, IBSP, DNAAF11, EP400, C1QL2, TMSB10, MMD, GMDS, PLPPR4, APC, ELAVL1, NOG, LOC392145, CHERP, IQCJ, MPP2, CYB5B, ZNF436, CBFA2T2, C2CD2L, PABPC4, UTS2B, PKIA,
SETDB2, TP53I11, PRR14L, GRIA1, PTK2, EPHA6, RNF10, TTYH3, SGIP1, TRIB1, SETD3, LOC652276, NAV1, ANKFN1, MINK1, CEMIP2, CAP1, FAM20B, BRD4, PRRG3, AK5, GPR45, UBR7, KCNJ1, ANTXR2,
DUSP14, MAPRE3, OTUD1, B4GALNT3, WDR44, CDH9, FGA, ZMYM3, PBX2, JAKMIP1, CPLX2, PPP2R2B, POM121B, PBX1, PSMD8, PRKCD, PALLD, PAPLN, NR2E1, RAPGEFL1, BAIAP2, NPAS2, WDR17, GUCY1A1, RGS20,
ELMO1, LZTS1, LOC145837, GDI1, CACNA1I, NLGN3, MAZ, IL17RA, C20orf173, IPO5, C1orf52, MAPK8IP1, PIP4K2B, MGST1, WDR86, MED15, KNDC1, CDRT15P3, GLRA2, CELSR2, C19orf44, POMZP3, WIZ, PVT1, RAP2B,
IGF2BP3, CCL16, JPH3, RYR2, CNOT12, ICE1, WDR26, LANCL2, SEPTIN3, TRAF5, RXRA, MOXD1, DEMA1, JAG1, METTL26, MCOLN3, GP1BB, KHSRP, SPRED1, BTBD9, FAM217A, FSTL4, CSPG5, MYCL, BCL11B,
CFL1, ZSCAN5B, SMARCA4, SLC1A2, LRRC66, TMEM200A, TAC4, B3GAT1, ARPC5L, ERLEC1P1, OLA1, GABRA2, B4GALNT1, PCSK2, MRE11, WNT7B, PAX8-AS1, JUND, CYFIP2, AGAP2, GNG2, PRSS2, GPD2, FGD6, ADGRG1,
HDGFL2, LGI4, IL33, PPP6R1, CPT1C, LASP1, HHAT, MGC2889, ATP6V1H, CNTN5, L3MBTL1, SCHIP1, PIP5K1A, NOBOX, CBX6, NPY1R, NCOR2, FIGN, XKRX, PRKCG, ZNF286A, SLC25A23, GNG4, ZRANB3, CDK5R1,
RASA1, PTPRN2, SHANK2, LRPAP1, TTLL10, ANO3, ST6GALNAC5, PDGFB, DGCR2, TSPAN16, MATN2, CLMB, GIT1, RBBP5, CEP19, ERLIN1, LRRC4B, SYN1, C6orf118, FHOD1, XKR4, NDUFAF7, SOWAHA, SHANK3, NOVA2,
ADD2, ATP9A, DMRTC1, LETM1, TBC1D26, SMAD3, LETR1, INTS1, ARNT2, NCAN, FAM241A, INPP4B, HDAC5, DDN, TTC9B, ARGLU1, PCDHB5, NPTXR, PCYT1B, C1orf53, LINC02716, GPATCH2, RAB36, RFT1, SEPTIN11,
CFD, MAN1A2, TIPE3, NTAN1, GRAMD4, TTC3, LIMD2, RAB12, MYO10, ADAD2, TBC1D10A, VAV1, ZNRF4, OSBPL10, ZNF831, FBXO45, RNASEH1, FILIP1L, ARRB1, ARID1A, SCPEP1, VPS4A, RNF11, THRA, HMGCR,
SYNGAP1, CPSF7, MLLT3, APOC4, CACNA1C, KCNG3, NPHS1, LPCAT1, SLC24A4, PXYLP1, SH3BP4, VWC2, CPNE6, PPP2R5C, SUB1, SLC6A1, FAT4, ARB2A, GRIA2, MAPK1, CAMK2D, PLPPR2, KRTAP17-1, VIM, SERPINB10,
CXCL11, ALKAL2, ARMC2, GNAL, MYB, STRN4, NPY2R, FABP1, NPTN, COG1, GNAQ, UNC13B, CDH2, LINC00632, NUS1, MARK2, CIMIP6, SREBF2, DRC11, ATP6V1D, LSM11, VOPP1, SUDS3, FAM151B, ERC2,
ELK1, SPC25, PEX16, YPEL1, SIPA1L1, DNAJC5, PLIN5, GPR88, STUM, MIB1, TCF3, RIMS2, FAM149A, PLAAT5, ANAPC1, LUC7L, CCDC196, ANKRD19P, GPR17, CERS6, USP10, AP1M2, PPP6C, BHLHE22, SLC15A2,
FAM204A, FAM25A, LTBP4, THSD7A, PCNX1, RAB3B, CST5, NHS, LINC00158, CMTM4, RAB6C, TPD52, NEGR1, DENND6B, ARL17B, LMO3, TEKTL1, TNR, LINC00319, MACROD2, VASH2, PGBD5, BSN, KRTAP20-3, SLC39A10,
DDX49, KCNG1, VHL, ZC3H14, FAS, ARHGAP35, EXOC6, LINC00671, DLG3, MAGI3, TTC23L, ZFAND5, LOC642852, PCDH15, COL24A1, DGKA, LOC199882, KIAA0753, AKIRIN2, FAM107A, EDN1, NABP1, CCDC157, SEMA6B, TAOK1,
GPRIN1, FAM171B, PHF13, ZNF516, ACTB, PEAK1, PPP1R1C, MB, YWHAE, FLJ38379, TWIST2, MRPS27, MTMR1, LAMP5, ASTN1, SGCD, KCNAB1, RPL39L, PHACTR3, RAPGEF4, LRRC27, CHMP3, MARCHF4, SPATS1, VTI1A,
ZMIZ2, PPP4R4, UBE2R2, AP2A1, SMPD3, ELANE, PLCB2, B3GALT1, TPPP, ATOH7, ALPK1, LRP12, TPRX1, HCG9, ZFP69B, CHST15, SUGP2, MAP3K5, ADRA2C, MRPL49, RPL38, LOC645752, AP2B1, MTARC2, EAF2,
TNIK, ELAPOR1, PPM1F, MAN1B1-DT, SLC10A1, DLGAP4, TRIM8, MTPN, TNNI3, TMEM158, WDR13, SNX32, PLEKHA2, ALMS1P1, CNTN4, WIF1, NLGN2, PTPRE, CPSF4, TPT1P9, RHOJ, ZNF667, RIN1, ASCC3, TMEM97,
CCDC92, TTC28, P2RY6, SIRPB1, NAPA, GHRLOS, FSIP1, NT5DC3, CASP14, TRPC5, LRRC75A, GRK3, PRKCI, CATSPERZ, DLG2, SLC60A2, RPRM, CD276, NEK6, XPO7, ST6GALNAC6, ZWINT, TPM3, TPRG1L, PTPRZ1,
TMEM54, UBE2D1, SSBP4, THNSL1, TATDN2, LINC00260, ETNPPL, ZMYND11, PRDM8, UBQLN2, ANKS1B, ALDH8A1, CEP57L1, WDHD1, ZCCHC17, MOB1B, GSTM5, STX6, MPZ, APOBEC3D, RIMBP2, MAFG, VCF1, KLHL4, CCSAP,
RAPH1, COP1, USP11, CAMK1D, DCLK2, RAB22A, CACNG1, LIPH, SPATC1L, ANKRD20A9P, S100A14, SLC25A22, ARPC5, LRRC7, EGR3, PSD, DENND1C, MAP3K10, KLK7, FLACC1, ARHGDIA, CSMD3, BCR, SLC19A1, VPS37B,
SYT13, KPNA3, APOC2, NOP14-AS1, IDH2, OR10G3, SCN3B, NRXN1, KCNH7, TP53BP2, CACNA1H, CD52, EMX2OS, DACT1, LRP1B, HOXC12, DDX10P2

Low expression (735):
PEX3, GAREM1, JKAMP, ECRG4, ARMCX6, TLE4, GBE1, MGP, HELQ, EMCN, MCEE, TRMT61B, METAP2, NAE1, UST, ZFHX2, PIGK, ARIH2, MRPS28, SORL1, CLK3, BTN3A3, GMCL1, LYPLA1, GTF2A2,
ST7-AS1, LOC100289361, VDAC2, SEMA3E, GSTO1, GYG1, RAB4A, PCP4, CRADD, CCT6A, LRCH1, PRIM1, TSPAN33, RARS2, ZNF322P1, COPB1, PIGH, TMEM50B, HSPA8, HAT1, LOC100287015, CCT4, CCT6A2P, PMPCB, MRRF,
SFXN4, GPN3, TFB1M, MRPL33, SAMD13, PNPT1, MRPL13, STN1, ERCC4, ATP1B3, PELO, DHX36, TMF1, TRIM7, GPAT3, ZNG1E, FAM76B, USP48, PYROXD1, FAM8A1, E2F6, PTH1R, GAL, C8orf33, GLA,
SMIM20, EIF2B2, TTC27, MBTPS2, RB1, SNX24, DNAJC27, MLH1, ZNF700, PPA1, SLC29A1, SDF2, RMND1, NTAQ1, OGFOD2, KDM4D, RBKS, CTIF, LSG1, SLC38A9, STX18, MRPS9, IRS1, HMGB2, FDX1,
THAP10, MSANTD4, GPX3, LSM8, C17orf75, PCCA, RERGL, LIN52, LOC391322, ZKSCAN7, SELENOF, SLC33A1, BOD1, SLC38A1, SCLY, ALG6, CNIH1, SF3B5, PRDX4, SDSL, RRM1, MRPL22, ZNF584, HADHA, RPA3,
PRCP, SMC2, SNAPIN, TRMT10A, CCNB1IP1, PIP4P2, GMPS, CFAP20, APBA3, PRPSAP1, ZNF576, SDHAF2, LOC100272217, TMEM184C, WTAP, AAAS, GARRE1, CLIC1, EPRS1, ZNF34, RABGGTB, RPS13, SEC13, CHST8, ACTR6,
MTHFD2, ORC2, LOC389332, ABCB10, SRSF2, PIGY, RTCB, ENDOD1, MRPS31, HSD17B8, NR1H2, PHYH, ZNF611, CDC42SE1, IGF2R, DRAM2, EIF1B, RNF139, DDX21, HTATSF1, IARS1, ZNF684, RBP1, CYB561D2, CCDC146,
C14orf119, ANKRD37, USP16, ZBED10P, PHB1, CACNA2D2, ZW10, EIF2B5, SEC11A, PRUNE2, KRT10-AS1, CDH7, GHDC, DHODH, AUH, NEMF, AIDA, TIMMDC1, TRPT1, SLC39A13, GCFC2, COX14, ATP5F1A, CAND1, PARD6B,
SNRNP40, ITM2B, MCC, ZNG1A, FCHSD1, ZNF222, WSB1, DDX39A, METTL21A, SLC5A6, ARHGEF10L, CBLN1, TMEM237, DHRS7, RRP15, BFAR, CIAO2A, DTL, RAB37, RNF8, CCDC82, NT5DC1, PCNP, ABHD10, TMEM14B,
RBM41, ARV1, GPX4, TYW3, ATG2B, WDR11, TCTN3, YIPF5, SNORA70, SLC2A11, GPR148, NSRP1, RELL2, UBXN10, REXO2, KLHL28, PTK7, MRPS18B, MIGA1, SPAG4, DMTF1, SLCO4A1, SAP18, EMC7, CTSZ,
ATP5F1B, IDH3G, MRPS22, UQCRHP2, TMSB15B, YME1L1, HILPDA, GOLGA2, KCNH2, NEURL2, YEATS4, PLCB4, HACL2, MIS12, REPIN1, ISCA2, SCAMP3, LOC646050, MSH6, RAP1A, HERPUD1, AMER1, PDIA4, SLC15A4, USO1,
IL11RA, ALG5, NOL7, ATP5MC2, MAEA, FUNDC2, CTBS, CKLF, KLHL18, NSUN5P1, CTSL, NDUFA12, AQP1, SPAG9, TMX2, DDIT3, MALSU1, GOLGB1, CNNM2, LINC00615, ST13P4, ABCF3, TDRD1, MRPS2, KGD4,
DPH3, FSTL3, GTF3C3, CMC1, COMMD8, ZNF800, CYC1, ZDHHC17, ASPRV1, TCF15, MZF1, ZNF823, ACAT1, COL7A1, SNX25, POLR1H, BCKDHA, ATP6V1G1, RGN, TCEAL6, TANC1, TMEM59, MFSD11, ALG14, DCBLD2,
TRAPPC4, PGD, PCGF6, RNF214, PARN, HLA-J, TRAK2, DLD, DDT, TRMO, FBXO33, ESYT2, ASL, CDKN1B, CGRRF1, YBEY, RP9, ATG3, AQP11, NKAP, SERTAD4-AS1, KIZ, OSGEPL1, ZNF439, NDUFB4,
ORMDL1, LAMA2, HEXD, CYB5A, SMNDC1, UQCRC2, SAP30, UPP1, TEX30, CYCS, TM9SF2, DIS3L, UQCRHL, ZNF143, TSPAN19, THAP6, TTC39B, PTCD3, OSER1, CIAPIN1, ID3, MRPL36, CYB5R1, CRCP, BMI1,
AVPI1, CCNDBP1, EMB, TIMELESS, CCT6B, PLPP1, MED11, DHRS11, DUSP1, ACYP1, MIMS1, C2CD3, SLC25A36, DMKN, PSMB4, CCNQP1, GPKOW, RC3H1, WWP2, TMEM62, SLC22A13, TSLIG1, HACD1, LEAP2, LAMTOR5,
DTYMK, SBDSP1, TSTD3P, PRKAR2A, ZBTB8OSP1, ZNF234, DHX8, FANCC, PGK1, ETHE1, PSMA2, GRK5, SLC17A5, MRPS14, OGDHL, RCAN3, PDLIM2, YRDC, NSG1, MKRN2, PPP2R2A, GABARAPL2, FAM216A, MRPL48, ZNF709,
JPT2, EEF1B2, TEX10, NUDT22, PIK3R3, C11ORF48, GORASP2, SDHAF1, PSMD6, KBTBD3, DNAJC21, MGST2, TRAPPC2B, SMIM12, KLHL7, PLPP6, ANKRD13A, UFSP2, ZNF507, DXO, NEU3, TCEAL3, FKBP2, TIAL1, NOL11,
TMEM101, MAGED2, ADTRP, DHRS7B, NDUFB2, WASHC5, NIF3L1, TRAPPC8, UQCRH, PGAM1, VPS13C, SPAG1, GGNBP2, TIFA, SAP30L, KLHL20, BLVRA, VPS4B, RFESD, RAB5IF, AIFM1, TUBD1, SPECC1L, CSTF2T, ZNF281,
KRTDAP, LIPJ, DNAJC25, CNIH4, RPL13P5, SNX6, MANBA, RIOK3, YJU2B, GDF10, MREG, GDI2, POGLUT2, COMMD4, GRHPR, SNRPE, SMIM22, TMEM14C, SPHAR, PCNA, MLYCD, SRFBP1, SNRK, PPIL3, SELENOK,
MRPS18C, SAMM50, IGLL3P, KLHL24, MOB3B, SFT2D3, ZNF550, PRECSIT, SLC35G2, UTP14C, GSDME, USP8, CCNB1, COX5A, PSMD9, LXN, TDRD6, PPP1R17, DPY19L1P1, NFKB1, TECTA, ZSWIM9, MRPS18A, GK, RBBP9,
SWI5, DONSON, FLT3, LOC642441, CISD1, MON2, KRTAP5-9, GNL2, RILP, MAD2L1BP, PDHX, PRP4K, LMBRD1, HECA, NTMT1, CORO2A, BRD8, EXOSC9, RCBTB2, FNTB, EIF3G, GADD45B, KCNA5, MACROD1, OSGIN2,
ZNF641, BLMH, CNGA3, BOLA3, APIP, TINF2, CFL2, PAIP2, USP51, NOL3, TOP3A, P2RX6, ASMTL, USP27X, UNC119, SPART, CDC26, ELOVL1, NDUFAF4, CAMK2N2, AATF, SNX21, GAS6, MIX23, ZNF791,
GRIN3B, NAAA, EIF3K, SSH3, CLDN4, DHRS1, ZNF319, DIP2A, CHCHD2, CELF5, SAV1, PLS1, ALS2CL, SELENOS, HYAL2, ZNF655, MPP1, TFAM, PARL, ABCF1, HYPK, PCBP1-AS1, HM13, CPEB1, ALG10,
MRPL47, CHD1L, HSD17B7, RIOK2, DOLK, STK39, TMCO6, PGAM1P5, ATP6V0E2, CDK2AP2, FASTKD4, TMEM163, CDK5RAP3, EMC2, GFM1, SETD7, UPF3B, UGCG, LOC124685, WASH2P, ZNF132, IDH3B, ENPP5, PPP1CC, PIK3R4,
LAPTM4B, TSEN15, HLA-B, GRIK3, CD320, UQCC1, NHLRC4, YIPF3, HSPE1, H1-3, RSRC1, UBTD2, NANS, TTLL9, CHRNE, IVNS1ABP, TGDS, ING3, THEM4, LOC649294, BAK1, USP1, NDUFV2, PIGO, RPL11,
LOC644006, ECM1, CLP1, GOLGA2P11, HPF1, GCHFR, MTREX, CR2, FAM156A, KRIT1, RAD17, LOC389705, OFD1, FBXO48, SERINC1, ESRRG, PSMC1P4, EMC4, DCUN1D5, KIAA1586, ZAR1L, FIS1, C8orf76, TFB2M, PRPS1,
ADSS1, INSM2, DFFB, RBPJ, CHCHD1, TGOLN2, TRPC4AP, DDX56, MMP15, ZC3HC1, CNTNAP4, RABEPK, SDHD, MCF2L-AS1, ZMYM5, DYNC1I1, OGFOD3, TPI1P2, MIA3, LGR6, SC5D, CCDC186, MAP3K14, ISLR, GART,
LOC338620, SCFD1, MRPL27, CHCHD2P6, SPPL2A, CTSA, CCT2, ANKRD34C, RAB9BP1, H2AC19, PPIE, GABARAPL3, VPS8, GPR108, ZNF12, ACTR10, CUL4A, MRS2, SUCLG1, TBL2, SLC25A3, FGF22, FRMD5, KLHDC9, MRPL46,
ILK, RPS27L, ABHD12, CTHRC1, RPGR, LRRC47, GPHRB, COPA, LINC01114, MMADHC
